positive regulation of release of cytochrome c from mitochondria (GO:0090200)
Rattus norvegicus, miEAA, GO Annotations indirect mature

microRNAs (18):
- rno-miR-125a-5p
- rno-miR-132-3p
- rno-miR-145-5p
- rno-miR-151-5p
- rno-miR-181a-5p
- rno-miR-221-3p
- rno-miR-222-3p
- rno-miR-24-3p
- rno-miR-290
- rno-miR-29a-3p
- rno-miR-29c-3p
- rno-miR-30a-5p
- rno-miR-30b-5p
- rno-miR-30c-5p
- rno-miR-338-3p
- rno-miR-34a-5p
- rno-miR-664-3p
- rno-miR-672-5p
